Organism: Pseudomonas aeruginosa PAO1
Source: Gene Ontology annotations
Aspect: molecular function
Evidence codes: IBA biological aspect of ancestor; IEA electronic annotation; ISS sequence or structural similarity

Genes annotated directly (2):
- PA3116: enables, IBA
- asd: enables, IEA; ISS; IBA

GO term: aspartate-semialdehyde dehydrogenase (NADP+) activity
Catalysis of the reaction: L-aspartate 4-semialdehyde + NADP+ + phosphate = 4-phospho-L-aspartate + H+ + NADPH.
Identifier: GO:0004073
Parent terms: is a oxidoreductase activity, acting on the aldehyde or oxo group of donors, NAD or NADP as acceptor
